# RAB3A

Organism: Homo sapiens
Source: miEAA, NPInter mature

microRNAs (14):
hsa-miR-1293 hsa-miR-142-3p hsa-miR-2116-3p hsa-miR-4257 hsa-miR-4260 hsa-miR-489-3p hsa-miR-514a-3p hsa-miR-514b-3p hsa-miR-541-3p hsa-miR-567 hsa-miR-589-3p hsa-miR-622 hsa-miR-637 hsa-miR-654-3p
